# neck

Organism: Homo sapiens
Source: Harmonizome dataset TISSUES Experimental Tissue Protein Expression Evidence Scores
Set type: tissue
Association: protein-tissue associations by integrating evidence from experimental studies
Measurement: association by data aggregation

The part of an animal that connects the head with the body. (BRENDA Tissue and Enzyme Source Ontology, BTO_0000420)

Genes (653):
YLPM1 TG B2M PSAP APP HSPA8 NACA PRH2 EEF1G UBC RPS4X CTSB RPS11 KRT7 KRT5 ATP1A1 PKM VIM AP2M1 RPL19 RPL13A RPL14 PRR4 PAX8 PABPC1
ANXA2 KRT6A HSP90AB1 RPL3 ACTA1 KMT5A IGHG1 PTH SMARCA5 FTH1 EEF1A1 KRT17 ALDOA HLA-B GAPDH ZNF207 SERP1 CLU MMP1 ACTB ACTG1 GPX3 GANAB ENO1 TPT1
KRT14 USP1 MYH9 BEND5 FN1 APLP2 GNAS CD24 ANXA1 CALN1 SLC7A2 MYL12A RAP2A RPL4 SARAF IPO5 APMAP SGK1 LPL RPL10 HNRNPK RPL15 RPL41 SEC11A SPTBN1
MFSD11 TTN SEPTIN7 RPS14 CKAP2 HLA-C RPL8 CD59 ITM2B SRRM2 NUCLEOLIN FUS ATP5F1A FSTL1 TICAM2 CLNS1A KRT4 PDIA3 EEF2 DES SNRPN UBB PEDS1 TXNIP LY6G5B
FOS HSPA1A MT-ATP8 COL1A1 RACK1 AFAP1 NPM1 SQSTM1 FLNA MDH1 EIF4A1 HDLBP IGFBP7 CES1 MYL6 IARS1 RPL31 CCND1 HLA-A HLA-DQA1 FTL TOMM20 SF3B2 TACC2 EIF4G2
DDX17 C3 TUBA1C HSP90AA1 UBA52 RPS6 RPL23A GABARAP ATF4 P4HB BSG LYZ HSP90B1 KRT6C HSPA5 CALR IGHA1 TPO MSN ETNK1 PGAM1 RPS20 RPL7A HMGN1 EIF4B
TMSB4X GRN PCBP2 HNRNPA2B1 SPARC ADGRG1 PFDN5 MYH2 ID2 MYH1 PHF11 KRT6B C4orf46 PDIA6 AIG1 RPL30 ISCU PLPP3 CD164 PDIA4 CD63 QRICH1 RAB2A GCDH SLC3A2
SLC26A7 EIF4G1 CHAMP1 RPL38 RPS15A JUND RPL39 CD74 RPL36 RPL34 HUWE1 RPL35 AKR1C3 IYD RPL32 SLC26A4 PNISR YWHAZ TGFBI TRAM1 ALYREF NUP210L HEXA CCN2 HADHA
RBM6 CTNNB1 LBH ATP1B1 GFAP RPLP2 CHGA RPLP1 RPLP0 TNC HEXIM1 SEC61B RPL27A SCAF8 C16orf89 HERPUD1 SLC25A3 SARS1 KTN1 TMT1A ELMO1 RAMAC TMEM245 GPI CAPNS1
TSC22D1 TSC22D3 NT5C2 MATR3 UBE2H FCGBP VDR PDZD9 PPP1R8 AKT2 SRP14 PNMA6A NDUFC2 ITPR3 DAD1 NPIPB3 COX8A RBPMS PCCB RNF187 CST3 RPS27A DYNLRB1 CCN1 TSPAN3
DSTN HSPA9 ELOB SERBP1 DMKN SF3A1 CAPRIN1 C12orf57 A2M FAU PCBP1 SPARCL1 CLSTN1 GSN POLD1 ID4 NDRG1 ID3 ID1 HNRNPDL RPN1 GTF2I SF3B1 MCRIP2 JADE2
DUSP1 SPCS2 MYH7 WDR83OS CAPN1 PRRC2C C1GALT1 GPX4 RCAN1 SND1 COL3A1 TFF3 RPL22 RPN2 SLC25A6 USP48 RPS5 RPS3 RPS2 RPS9 RPS8 RPL29 RPL28 RPL24 RPL27
RPL26 RPL23 RPL10A CDH1 PLVAP NTRK2 AKAP1 NCSTN RPL36A SPDYE3 NDUFS5 HINT1 LIPG ATP6AP2 TENT4A COX7C RPS13 RPS12 SRSF6 SRSF5 PSMA6 SEPTIN2 SEC23IP CSRP1 CD9
TRAP1 CRYAB LDHA LDHB CFL1 COX4I1 ATP6V0E1 UQCRC2 RETSAT TARS1 RPS10 RPS17 SMARCA4 CKM TMSB4XP8 PTP4A2 RPS26P6 SUMO2 MIR1244-1 CDK9 RPL17 RPL11 RPL13 RPL18 MORF4L2
SAT1 CD46 ARF4 ARF1 RPS16 RPS15 RPS19 RPS18 PTPRM EIF4A2 RAB11A MRFAP1 SNX22 PARK7 ATP1A1-AS1 WASL DAP CSDE1 PLEKHA7 RPL37A HSD17B4 PEBP1 SNURF SSR2 SSR4
PGK1 CDH16 MBP CKAP5 TMED2 HNRNPU HNRNPM HNRNPC SERINC1 OAZ1 COX6A1 WDR1 EMP2 OCIAD1 KIAA0753 COX6C NUPR1 FOXE1 COQ5 RPS26 RPS24 RPS25 RPS23 RPS21 RPS28
RPS29 TMBIM6 TMBIM1 KRAS EEF1D RPL9 HDAC2 CTNNA1 CERS2 RAP1GAP PTTG1IP ZC3H18 LRPAP1 IGFBP4 IGFBP5 BRD2 H3-5 H3-3B H3-3A CSNK1A1 CITED2 TUBB UBL5 GRK5 RPL6
RPL5 ACO2 RPL7 JAK1 KLF6 EDF1 FIS1 NOP53 PCP4 LAPTM4A MAT2A FHL1 S100A11 S100A13 MATN2 CRTAP RPL17P9 RPL18A MGP SAMD4B TIMP1 XRCC5 XRCC6 BACC1 BEX3
ACTN4 EZR SERF2 LGMN TUBA1B CCNI2 ODC1 SORBS2 MCL1 ERGIC3 CALM2 SPG21 RPL36AL PECR DDIT3 GOLGA8A ATP5F1C NPC2 PSMB4 VPS13D SELENOF SLC17A5 RPL12 MTCH1 DCN
TLE5 RFPL4A TXNL1 MXRA7 HNRNPL GOLGB1 SNRNP200 AARS1 XBP1 UBTF COPS5 DYNLL1 EGR1 COL1A2 EPCAM DNPEP DSP PI3 PPIA PPIB RGS5 MRPS6 SLC38A2 HNRNPA3 HNRNPA1
HSPD1 TPI1 CTSD UBA1 GLUL CNBP YWHAQ YWHAB YWHAE RPSA2 HOPX GSTP1 EEF1B2 PLS3 CIRBP PDE8B PRDX5 PRDX3 PRDX1 SORD ALDH1A1 RHOA TPR ENG SET
PVALB TSHR CD109 UROD HNRNPH1 SDHA CAPZB HMGB1 EIF3H EIF3K EIF3L EIF3M EIF3A EIF3E CHCHD2P9 RBM8A ANXA5 RPL35A CALD1 RAB7A TMED10 RBFOX2 TLN1 DIO2 HLA-DRB1
UBE2I HBB TMEM123 ZC3H7A EIF1 S100A6 COPZ1 STX8 RPS3A KIF23 YY1 DDOST HMGN2 DIO1 CAP1 ZFAND3 C1orf35 RNASEK SDC2 RPL37 NUMA1 CNDP2 VEGFA FLOT1 NDUFB2
RBM39 BSPRY CYBRD1 HIC1 ZNF263 ATP5MC2 MDM2 LMNA CLK1 IGHV1-69 KPNA4 HSPB1 FOSB PDCD4 ARFGEF2 TMEM59 MGST3 MGST1 PRPF8 TMSB10 TRIM29 ATXN10 MYL12B CMTM2 KRT18
KRT19 KRT8 ACADVL PITPNA MRPS27 MRPS22 ATP5PD ATP5PO ME2 ATP5F1B ATP5F1E SLC40A1 CPE CPQ KRT16 KRT13 ECM1 NAP1L1 CANX H3-4 MMUT LAMP2 LAMP1 ASAH1 CD81
REEP5 PRKAR1A VOPP1 TKT NDFIP1 SVIL BTF3 PSMA2 EIF3CL OGA DAZAP2 KCNJ16 SKP1 TIMP3 DDX5 SLC7A8 HLA-E SIL1 ATP5MF MT1X MT1H MT1F MT1G NAE1 NOP56
JUN WARS1 CCNI
